Organism: Caenorhabditis elegans
Source: WormEnrichr library Coexpression Predicted GO Biological Process 2018
Set type: genes predicted for the term from their co-expression with genes already linked to it

Genes (188):
Y4C6B.2 flp-20 sek-4 rps-19 C38C3.4 kgb-2 cyc-2.1 gpa-7 ubc-8 skr-3 cex-1 C14B9.10 F54B8.4 iscu-1 cri-2 cdr-3 ZK550.6 K09E9.4 nlp-1 cyp-33C7 nobh-1 sod-3 rsl-24D1 scrm-1 C01C4.3
cal-1 T27E9.2 vha-1 jun-1 W04C9.2 tin-13 R02F2.8 spp-5 nlp-7 spp-3 pas-6 sftb-6 lea-1 hlh-11 F36F2.1 dlc-3 Y43C5A.3 gstk-2 snt-3 dlc-2 F43C9.2 hen-1 twk-23 tli-1 hizr-1
timm-23 upp-1 mboa-2 sod-5 Y62E10A.13 ran-4 adss-1 rpl-22 prdx-2 psd-1 pvf-1 C37C3.12 ins-18 pbs-4 clp-4 sdhd-1 hint-3 ndub-3 got-2.2 ant-1.2 rab-19 szy-2 flp-7 abhd-5.1 lgg-3
mxl-2 Y54G2A.18 cox-6A Y51B9A.9 lsm-6 abts-4 ndx-4 gpd-3 flp-11 cex-2 pfn-2 gpa-14 syx-2 rpl-34 snt-6 D2030.2 oaz-1 M03C11.1 sro-1 cyp-34A9 tpi-1 mai-2 tomm-20 tni-4 nex-1
tat-4 ccch-1 clc-1 C01A2.4 mlc-2 R07E4.3 T13F2.2 flp-21 F26A3.4 tag-243 slc-36.5 F53A9.8 cuc-1 fat-5 mod-5 djr-1.2 F55C10.5 snb-1 cat-4 tin-9.1 sulp-4 lsm-7 aat-5 ttm-2 F42F12.4
dhfr-1 C25G4.2 unc-108 R07E3.4 ctl-3 dph-3 acl-12 scrm-4 romo-1 vamp-8 F13D11.3 C07H6.2 spp-1 cal-2 nas-5 snf-3 ndab-1 cal-8 flp-18 swt-1 C30B5.2 rab-6.1 tppp-1 gst-1 mev-1
fat-6 upb-1 Y57E12AL.6 E02A10.3 cnc-11 rhi-1 rab-39 ftn-1 kcnl-2 asg-2 lite-1 flp-22 K03A1.4 cdr-2 nlp-40 prk-1 cyn-3 cpx-1 nduf-6 ncs-1 twk-7 ins-17 ins-7 mtl-1 C18B2.4
mrpl-55 aex-6 pgk-1 swt-6 R12E2.13 pxl-1 rgef-1 cal-4 msi-1 ets-9 F59A7.2 serp-1.2 ubl-5

Gene set: cellular response to superoxide (GO:0071451)
